GPI anchor binding
Sus scrofa, Gene Ontology annotations

Binding to a glycosylphosphatidylinositol anchor. GPI anchors serve to attach membrane proteins to the lipid bilayer of cell membranes.

Identifier: GO:0034235
Synonyms: glycosylphosphatidylinositol binding
Parent terms: is a phospholipid binding; is a glycolipid binding
Aspect: molecular function
Evidence codes: IDA direct assay; IEA electronic annotation

Genes annotated directly (3):
- DPEP1 (dipeptidase 1): enables, IDA PMID:11139399; IDA PMID:11988094
- PIGU (phosphatidylinositol glycan anchor biosynthesis class U): enables, IEA
- GPAA1 (glycosylphosphatidylinositol anchor attachment 1): enables, IEA
